Relations of Homo sapiens TMEM94 in curated interaction databases, through Pathway Commons

TMEM94 interacts with AVPR1B (BioGRID) [PMID 33961781]; BUD31 (IntAct/BioGRID) [PMID 28298427]; C3orf52 (BioGRID) [PMID 33961781]; CDK10 (BioGRID) [PMID 36736316]; CDK12 (BioGRID) [PMID 36736316]; CDK5 (IntAct/BioGRID) [PMID 23455922, 23602568, 25852190, 32707033, 36736316]; CDK7 (BioGRID) [PMID 36736316]; CDK9 (BioGRID) [PMID 36736316]; CLTC (IntAct) [PMID 35044719]; DLK1 (IntAct/BioGRID) [PMID 26186194, 28514442, 33961781]; DLL1 (BioGRID) [PMID 33961781]; FIBP (IntAct/BioGRID) [PMID 26186194, 28514442, 33961781]; GPR35 (IntAct/BioGRID) [PMID 28298427]; HTR2C (IntAct/BioGRID) [PMID 28298427]; IL13 (BioGRID) [PMID 33961781]; KCNMB3 (BioGRID) [PMID 33961781]; KRAS (BioGRID) [PMID 30639242]; LTB4R2 (IntAct/BioGRID) [PMID 28298427]; LYPD3 (IntAct/BioGRID) [PMID 26186194, 28514442, 33961781]; MARCHF4 (BioGRID) [PMID 33961781]; MC4R (IntAct/BioGRID) [PMID 28298427]; OR4N2 (BioGRID) [PMID 33961781]; PTGER3 (IntAct/BioGRID) [PMID 26186194, 28514442, 33961781]; RBM3 (BioGRID) [PMID 26472337]; RXFP1 (BioGRID) [PMID 33961781].
TMEM94 interacts with SIDT2 (BioGRID) [PMID 33961781]; SLC17A2 (IntAct/BioGRID) [PMID 28514442, 33961781]; TNFRSF10A (IntAct/BioGRID) [PMID 28514442]; TNFRSF10C (BioGRID) [PMID 33961781]; TOP3B (BioGRID) [PMID 35748872]; TTYH1 (BioGRID) [PMID 33961781]; ZDHHC12 (BioGRID) [PMID 33961781].